Organism: Homo sapiens
Source: Enrichr library Rummagene signatures
Set type: gene sets mined from supplementary tables of open-access papers
Resource: https://rummagene.com/

Labelled up (265):
ACSL1, ADM, AKAP9, ALYREF, ARF4, ARG2, ARID5A, ARID5B, ARMC9, ARRDC2, ASPH, ATP1B1, ATR, B4GALT5, BFSP1, CABP1, CAPRIN2, CARHSP1, CBLN1, CBX4, CCDC88A, CD163, CD81, CDADC1, CDC14A,
CDH2, CDK5R1, CDK9, CDKL4, CDKN1A, CDO1, CENPF, CEP41, CEP55, CETN2, CHKA, CHSY1, CLTA, CLVS2, CNKSR3, CNNM2, COMMD3, CREM, CYFIP2, DAZ1, DAZ2, DAZ3, DAZ4, DAZL, DCBLD2,
DCP2, DCUN1D5, DEPDC5, DNAJC18, DRC11, DST, DUSP9, DYDC1, DYRK2, EFNB1, EHBP1, EIF4E3, ELAVL2, ELMO1, EMID1, EMILIN2, EN2, EPHB3, ERG, ETV1, EVL, FGD6, FNDC3A, FOSL2, FOXM1,
FZD4, FZD5, FZD7, FZD9, GADD45A, GATB, GCC1, GCLC, GDAP1, GLCCI1, GNAI1, GRINA, GSPT2, GYG1, HDLBP, HEG1, HERPUD2, HM13, HOMEZ, HS6ST2, HSPA1L, HSPA4L, ICAM1, ID2, ID4,
IER5, IFT81, IGFBP3, IL7, INA, INSM1, INTS6L, IQGAP2, IRAK1BP1, ITGAE, JADE2, JAG1, KALRN, KBTBD7, KCNJ14, KMT2E, KMT5C, LAMP2, LBH, LCMT2, LHX2, LIMD1, LMNA, LMO4, LRRC2,
MACROD2, MAMDC2, MAPK9, MARCHF3, MARVELD1, MBD5, MCU, MEPCE, MEX3A, MINPP1, MLF1, MLLT11, MLLT3, MMAB, MNS1, MPL, MRPS6, MYBL1, NABP1, NARF, NCF1, NCF1B, NCF1C, NCOA2, NHERF1,
NLRP6, NPTX1, NPTX2, NR6A1, NRARP, NRIP3, NSUN7, NT5DC2, OAT, OOSP2, OSGIN2, PAPOLB, PCDH19, PCED1A, PDE3A, PDK1, PGK1, PHC2, PIAS3, PIK3R1, PIK3R3, PLAGL1, PLK2, PMAIP1, PNRC1,
PPP1R16B, PPP1R3C, PPP2R5C, PPP3CB, PRKCD, PRMT6, PRPF38A, PSMF1, PTBP2, PTER, PTGER4, PTTG1, PTTG2, PTTG3P, RAB19, RAB4A, RAF1, RANBP9, RAP2A, RASGEF1B, RASL11B, RASSF4, RBM15, REEP6, RHBDD2,
RIOX2, RIPK4, RND1, RNF103, RNF128, RSPRY1, RUNX1T1, SBK1, SCLT1, SEPHS2, SEPTIN6, SERINC3, SERPINI1, SF1, SH3RF1, SHROOM2, SLC16A10, SLC19A2, SLC25A30, SLC25A35, SLC26A1, SLC31A1, SLC35A5, SLC39A6, SP4,
SPRY4, STIM1, SUMF1, SYNJ2BP, SYNPO, TACR3, TAGAP, TDRKH, TEX12, TEX15, TGFB2, TLK2, TMED5, TMEM129, TMPRSS11A, TMTC1, TNFSF13, TOB2, TOLLIP, TOR1AIP2, TRIM44, TRIM72, TSLP, TTC14, TTN,
TUBB2B, TWF2, TXNRD1, TYW2, UBE2D1, UBE2T, UBFD1, VEGFA, VPS29, WAS, WDR76, ZNF260, ZNF318, ZNF414, ZXDC

Gene list: PMC3564263-msb201265-s13.xls-Nanog Up-HSPA2
Study: PMC3564263
